Ulnar bowing
Homo sapiens, DisGeNET, all sources

UMLS: C1865847
Class: Finding

Score 0.1 to 0.3 (12):
COL11A1, FGFR2, FLNA, HOXA11, MMP13, PCNT, PLOD2, POR, SHOX, RECQL4, CHST3, SCARF2
